Disease: combined oxidative phosphorylation deficiency 55
Species: Xenopus tropicalis
Database: Alliance of Genome Resources disease annotations
Description: A combined oxidative phosphorylation deficiency that has material basis in homozygous, compound heterozygous, or heterozygous mutation in the POLRMT gene on chromosome 19p13.
Identifier: DOID:0070428
Synonyms: COXPD55; POLRMT-RELATED CONDITION
Parent terms: is a autosomal genetic disease; is a combined oxidative phosphorylation deficiency
Evidence codes: IEA electronic annotation

Associated genes (1):
- polrmt (polymerase (RNA) mitochondrial (DNA directed)): implicated via orthology, IEA based on POLRMT (Hsa)
